Gene list: IMMUNE SYSTEM CANCER
Species: Homo sapiens
Database: Enrichr library Jensen DISEASES Curated 2025
Set type: genes associated with a disease
Resource: http://diseases.jensenlab.org/

Genes (9):
ACTB, ACTG1, CXCR4, KRT1, KRT14, KRT5, MYD88, SAA1, SAA2
